Organism: Homo sapiens
Source: Probes & Drugs

Targets (4):
- JAK3 (Janus kinase 3): covalent; biochemical pActivity 8.02
- TYK2 (tyrosine kinase 2): covalent; biochemical pActivity 6.62
- JAK1 (Janus kinase 1): covalent; biochemical pActivity 7.56
- JAK2 (Janus kinase 2): covalent; biochemical pActivity 7.01

Compound: PD135179
